PFOCR Pathway Figure Associations 2024
Organism: Homo sapiens
Source: Harmonizome
Sets of genes/proteins extracted from pathway figures in research publications using optical character recognition, updated for 2024

MLN, MTOR, UBE2F (PMC10147314__F5; NAE inhibitor MLN4924 has utility in the treatment of lung cancer (Pathway Figure Optical Character Recognition, ))
FAS, LATS1, LATS2, MST1, RHO (PMC11009445__F1; Emerging role of lncRNAs as mechanical signaling molecules in mechanotransduction and their association with Hippo-YAP signaling: a review (Pathway Figure Optical Character Recognition, ))
APC, CDC20, CDH1, MB (PMC1088370__F1; Topologies of the three networks (Pathway Figure Optical Character Recognition, ))
CSF1R, DCT, FOXD3, ITK (PMC2909359__F8; Interplay between Foxd3 and Mitf regulates cell fate plasticity in the zebrafish neural crest (Pathway Figure Optical Character Recognition, ))
FURIN, PAX5, PREB, SI (PMC10957566__F2; Protective effect of the Notch signaling pathway on B cells under irradiation exposure (Pathway Figure Optical Character Recognition, ))
ATM, BAX, BID, TRAF2, XIAP (PMC2776288__F2; Crosstalk between ionizing radiation-induced apoptosis and NFKB pathway (Pathway Figure Optical Character Recognition, ))
CDK1, CDK2, SKP2 (PMC2438299__F6; Regulation of G1/S transition by the Cdh1/APC-Skp2-p27 cascade in colon cancer Cdh1/APC is critical in regulating Skp2-p27-cyclin E/CDK2 axis, resulting in averting abnormal entry of S phase (Pathway Figure Optical Character Recognition, ))
ABCG2, EGF, EGFR, JAK2, SOX2, STAT3 (PMC10121351__F8; Schematic of the molecular mechanism underlying UA anticancer activity in NSCLC cells (Pathway Figure Optical Character Recognition, ))
EGFR, FOXM1, MTOR (PMC10216727__F6; EGFR/mTOR signaling pathways that regulate FOXM1 are involved in Beta-cell proliferation (Pathway Figure Optical Character Recognition, ))
FIS1, HMGB1, PRKN, TLR4 (PMC10377498__F5; Mitophagy: A Bridge Linking HMGB1 and Parkinson’s Disease Using Adult Zebrafish as a Model Organism (Pathway Figure Optical Character Recognition, ))
APC, FAS, IFNG, TNF (PMC10376827__F1; Dissecting the Protective Effect of CD8+ T Cells in Response to SARS-CoV-2 mRNA Vaccination and the Potential Link with Lymph Node CD8+ T Cells (Pathway Figure Optical Character Recognition, ))
APC, CTNNB1, NEUROD1 (PMC10478475__F8; Hypothesized mechanism by which Ex-4 reduces tau hyperphosphorylation via Wnt/Beta-catenin/NeuroD1 signalling in T2D models (Pathway Figure Optical Character Recognition, ))
RHEB, TSC1, TSC2 (PMC3192435__F2; Targeting the PI3K/Akt/mTOR pathway to treat lymphoma (Pathway Figure Optical Character Recognition, ))
EIF4E, FURIN, IRS1, NLRC3, PTEN, TG (PMC11173325__F2; Roles of mTORC1 and mTORC2 in regulating metabolic diseases, cancer, and aging (Pathway Figure Optical Character Recognition, ))
EGFR, EIF4E, MTOR, PTEN, STAT3, TSC1 (PMC1502028__F4; EGFR and mTOR signaling network, and signaling mediator effects associated with rapamycin and/or EKI-785 treatments (Pathway Figure Optical Character Recognition, ))
FOXO1, MTOR, PDK1, PTEN (PMC10648005__F1; Main molecular consequences of phosphoinositide 3-kinase/Akt/mammalian target of rapamycin (PI3K/Akt/mTOR) pathway activation (Pathway Figure Optical Character Recognition, ))
APC, CTNNB1, HHAT, PTCH1, SMO, SUFU (PMC2807212__F2; Hh and Wnt signaling pathways (Pathway Figure Optical Character Recognition, ))
BMAL1, CRY1, CRY2 (PMC1780025__F2; Heterogeneity of Pacemaking Ability among SCN Neurons Robust rhythm generation in SCN neurons (Pathway Figure Optical Character Recognition, ))
APC, CTNNB1, LRP5, LRP6, RAC1, RHOA (PMC10136857__F1; Canonical and non-canonical Wnt signaling pathways in cholangiocytes and the role of the primary cilia in modulating these pathways (Pathway Figure Optical Character Recognition, ))
APC, CTNNB1, GSK3B, LRP5, LRP6, RHOA (PMC2814769__F5; Primary Cilium as a Complex Signaling Center (Pathway Figure Optical Character Recognition, ))
IRF3, STAT1, STAT2 (PMC2786705__F8; Continued defect in IRF-3-deficient BMDCs (Pathway Figure Optical Character Recognition, ))
MESP2, RBPJ, TBX6 (PMC1450137__F4; Proposed mechanisms underlying the control of Mesp2 expression (Pathway Figure Optical Character Recognition, ))
INS, IRS1, PDK1, PTEN (PMC10578286__F1; Insulin signaling pathway schematic (Pathway Figure Optical Character Recognition, ))
ADA, GRB2, HNRNPC (PMC10968029__F3; Diagrammatic portrayal of GRB2 splicing variants, particularly GRB3-3, in signal transduction (Pathway Figure Optical Character Recognition, ))
CPT1A, FASN, PIN1 (PMC11171836__F11; Mechanism by which Pin1 regulates NAFLD (Pathway Figure Optical Character Recognition, ))
IGF1, IRS1, RHEB, TSC1, TSC2 (PMC10531730__F1; Depiction of Branched-Chain Amino Acids (BCAAs) in Diabetes with a Focus on Diabetic Microvascular Complications (Pathway Figure Optical Character Recognition, ))
CD44, CDC42, EGFR, ERBB2, RAC1, RHO (PMC10572085__F3; Signaling pathway activated by HA-CD44 interaction (Pathway Figure Optical Character Recognition, ))
EGF, EGFR, PDK1, PTEN, TGFA (PMC2941735__F2; Targeting Non-Homologous End-Joining Through Epidermal Growth Factor Receptor Inhibition: Rationale and Strategies for Radiosensitization (Pathway Figure Optical Character Recognition, ))
ADO, AQP2, AQP3, AQP4, AR, AVP (PMC2643977__F4; Proposed integrated model for local water transport inhibition by activation of P2Y2 and adenosine A1 receptors (A1R) in inner medullary collecting duct principal cell (Pathway Figure Optical Character Recognition, ))
BDNF, PARP1, SIRT1 (PMC2645538__F5; Possible neuroprotective mechanisms of mild mitochondrial uncoupling and caloric restriction in neurodegenerative diseases (Pathway Figure Optical Character Recognition, ))
